# melanocyte migration

Organism: Danio rerio
Source: Gene Ontology annotations
Aspect: biological process
Evidence codes: IEA electronic annotation; IMP mutant phenotype

The orderly movement of melanocytes from one site to another, often during the development of a multicellular organism. A melanocyte is a pigment cell derived from the neural crest. It contains melanin-filled pigment granules, which give a brown to black appearance.

Genes annotated directly (7):
- lmln (leishmanolysin like peptidase): acts upstream of or within, IMP PMID:23422038
- kita (KIT proto-oncogene, receptor tyrosine kinase a): acts upstream of or within, IMP PMID:10393121 | involved in, IEA
- psenen (presenilin enhancer, gamma-secretase subunit): acts upstream of or within, IMP PMID:28287404
- ltk (leukocyte receptor tyrosine kinase): acts upstream of or within, IMP PMID:24173565
- kcnj13 (potassium inwardly rectifying channel subfamily J member 13): acts upstream of or within, IMP PMID:24173565
- bace2 (beta-secretase 2): acts upstream of or within, IMP PMID:23406323
- csf1ra (colony stimulating factor 1 receptor, a): acts upstream of or within, IMP PMID:24173565 | involved in, IEA

Identifier: GO:0097324
Parent terms: is a epithelial cell migration
